Gene set: RNA polymerase II transcription factor binding (GO:0001085)
Species: Caenorhabditis elegans
Database: WormEnrichr library GO Molecular Function GeneRIF
Set type: genes linked to the term through PubMed papers that mention both

Genes (9):
taf-1, nrde-2, pha-4, tlf-1, lin-53, eaf-1, skn-1, ssup-72, mdt-15
